# GO0030496 midbody

Organism: Homo sapiens
Source: miEAA, miRWalk GO mature

microRNAs (130):
- hsa-miR-21-5p
- hsa-miR-16-5p
- hsa-miR-663a
- hsa-miR-30e-5p
- hsa-miR-505-3p
- hsa-miR-215-5p
- hsa-let-7b-5p
- hsa-miR-590-3p
- hsa-miR-216a-5p
- hsa-miR-195-5p
- hsa-miR-10a-5p
- hsa-miR-608
- hsa-miR-106a-5p
- hsa-miR-1229-3p
- hsa-miR-218-5p
- hsa-miR-93-5p
- hsa-miR-425-5p
- hsa-miR-26a-5p
- hsa-miR-101-3p
- hsa-miR-424-5p
- hsa-miR-23b-3p
- hsa-miR-92a-3p
- hsa-miR-200b-3p
- hsa-miR-935
- hsa-miR-100-5p
- hsa-miR-23a-3p
- hsa-miR-183-5p
- hsa-miR-331-3p
- hsa-miR-320c
- hsa-miR-17-5p
- hsa-miR-421
- hsa-miR-330-5p
- hsa-miR-877-5p
- hsa-miR-423-3p
- hsa-miR-1-3p
- hsa-miR-1262
- hsa-miR-1301-3p
- hsa-miR-615-3p
- hsa-let-7a-5p
- hsa-miR-320a-3p
- hsa-miR-193a-3p
- hsa-miR-149-5p
- hsa-miR-29a-3p
- hsa-miR-19b-3p
- hsa-miR-93-3p
- hsa-miR-429
- hsa-miR-200c-3p
- hsa-miR-15b-5p
- hsa-miR-30a-5p
- hsa-miR-25-3p
- hsa-miR-203a-3p
- hsa-miR-192-5p
- hsa-miR-137-3p
- hsa-miR-200a-3p
- hsa-miR-373-3p
- hsa-miR-185-5p
- hsa-miR-96-5p
- hsa-miR-29b-3p
- hsa-miR-130a-3p
- hsa-miR-324-3p
- hsa-miR-181a-5p
- hsa-miR-30c-2-3p
- hsa-miR-30d-5p
- hsa-miR-34a-5p
- hsa-miR-874-3p
- hsa-miR-3200-3p
- hsa-miR-133a-3p
- hsa-miR-92a-1-5p
- hsa-miR-20a-5p
- hsa-miR-425-3p
- hsa-miR-455-3p
- hsa-miR-335-5p
- hsa-miR-652-3p
- hsa-miR-1226-3p
- hsa-miR-142-3p
- hsa-miR-224-5p
- hsa-miR-128-3p
- hsa-miR-223-3p
- hsa-miR-125b-5p
- hsa-miR-221-3p
- hsa-miR-18b-5p
- hsa-let-7e-5p
- hsa-miR-182-5p
- hsa-miR-193b-3p
- hsa-miR-374a-5p
- hsa-miR-542-3p
- hsa-miR-744-5p
- hsa-mir-31
- hsa-miR-26b-5p
- hsa-miR-877-3p
- hsa-miR-155-5p
- hsa-miR-92b-3p
- hsa-miR-31-3p
- hsa-miR-484
- hsa-miR-708-5p
- hsa-miR-106b-5p
- hsa-miR-340-5p
- hsa-miR-18a-5p
- hsa-miR-98-5p
- hsa-miR-196b-5p
- hsa-miR-148b-3p
- hsa-miR-103a-3p
- hsa-miR-148a-3p
- hsa-miR-132-3p
- hsa-miR-197-3p
- hsa-miR-29c-3p
- hsa-miR-204-5p
- hsa-miR-330-3p
- hsa-miR-130b-3p
- hsa-miR-181b-5p
- hsa-miR-141-3p
- hsa-miR-146b-5p
- hsa-miR-296-3p
- hsa-miR-940
- hsa-miR-24-3p
- hsa-miR-769-3p
- hsa-miR-1180-3p
- hsa-miR-124-3p
- hsa-miR-10a-3p
- hsa-miR-186-5p
- hsa-miR-375-3p
- hsa-miR-31-5p
- hsa-miR-122-5p
- hsa-miR-222-3p
- hsa-miR-15a-5p
- hsa-miR-106b-3p
- hsa-miR-7-5p
- hsa-miR-30c-5p
- hsa-miR-27a-3p
- hsa-miR-324-5p
